Transcription factor: Ebf1 (early B cell factor 1)
Organism: Mus musculus
Source: TFLink, small- and large-scale evidence (part 2 of 4)

Targets, continued:
E130114P18Rik, E130208F15Rik, E2f2, E2f3, E2f4, E2f5, E2f7, E2f8, E4f1, Eaf1, Eaf2, Eapp, Ears2, Ebag9, Ebf1, Ebf2, Ebf3, Ebf4, Ebna1bp2, Ebpl, Ecd, Ece1, Ece2, Ecel1, Echdc2,
Echs1, Eci1, Eci2, Ecm1, Ecpas, Ecrg4, Ecsit, Ect2, Edar, Edem1, Edem2, Edem3, Edf1, Edil3, Ednra, Edrf1, Eea1, Eed, Eef1a1, Eef1akmt2, Eef1akmt3, Eef1akmt4, Eef1b2, Eef1d, Eef1g,
Eef2, Eef2k, Eef2kmt, Eefsec, Eeig1, Eeig2, Eepd1, Efcab11, Efcab14, Efcab15, Efcab5, Efcab6, Efcab9, Efcc1, Efemp1, Efhb, Efhc1, Efhd1, Efhd2, Efl1, Efna1, Efna2, Efna3, Efna4, Efna5,
Efnb3, Efr3a, Egf, Egfem1, Egfl7, Egln1, Egln2, Egr1, Egr2, Egr3, Egr4, Ehbp1, Ehbp1l1, Ehd1, Ehd2, Ehd3, Ehd4, Ehhadh, Ehmt1, Ehmt2, Eid1, Eid2b, Eif1, Eif1a, Eif1ad,
Eif1ax, Eif1b, Eif2a, Eif2ak1, Eif2ak3, Eif2ak4, Eif2b1, Eif2b2, Eif2b3, Eif2b4, Eif2b5, Eif2d, Eif2s1, Eif2s2, Eif3a, Eif3b, Eif3c, Eif3d, Eif3e, Eif3f, Eif3j1, Eif3k, Eif3l, Eif4a1, Eif4a2,
Eif4a3, Eif4b, Eif4e, Eif4e2, Eif4e3, Eif4ebp1, Eif4ebp2, Eif4ebp3, Eif4enif1, Eif4g1, Eif4g2, Eif4g3, Eif4h, Eif5, Eif5a, Eif5b, Elac1, Elac2, Elane, Elapor1, Elapor2, Elavl1, Elavl2, Elavl3, Elf1,
Elf2, Elf3, Elf4, Elf5, Elfn1, Elfn2, Elk3, Elk4, Ell, Ell2, Ell3, Elmo1, Elmo2, Elmo3, Elmod1, Elmod2, Elmod3, Eln, Eloa, Elobl, Eloc, Elof1, Elovl1, Elovl2, Elovl3,
Elovl4, Elovl5, Elovl6, Elovl7, Elp1, Elp2, Elp4, Elp5, Emb, Emc1, Emc10, Emc4, Emc6, Emc8, Emc9, Emd, Eme1, Eme2, Emg1, Emid1, Emilin1, Emilin2, Eml1, Eml2, Eml3,
Eml4, Eml5, Eml6, Emp3, Emsy, Emx2, Enah, Enam, Enc1, Endod1, Endog, Endou, Endov, Eng, Enho, Enkd1, Enkur, Eno1, Eno2, Eno3, Eno4, Enoph1, Enox1, Enox2, Enpep,
Enpp4, Enpp6, Enthd1, Entpd1, Entpd2, Entpd3, Entpd5, Entpd7, Entpd8, Entr1, Entrep1, Entrep2, Entrep3, Eny2, Eogt, Ep300, Ep400, Epas1, Epb41, Epb41l1, Epb41l2, Epb41l3, Epb41l4a, Epb41l4b, Epb41l5,
Epc1, Epc2, Epg5, Epha1, Epha10, Epha2, Epha3, Epha4, Epha5, Epha7, Epha8, Ephb3, Ephb4, Ephb6, Ephx1, Ephx4, Epm2aip1, Epn1, Epn2, Epn3, Epo, Eprs1, Eps15, Eps15l1, Eps8,
Eps8l1, Eps8l2, Eps8l3, Erap1, Erbb3, Erbin, Erc1, Ercc1, Ercc2, Ercc3, Ercc5, Ercc6, Ercc6l2, Ercc8, Erg, Erg28, Ergic1, Ergic2, Ergic3, Erh, Eri1, Eri2, Eri3, Erich1, Erich3,
Erich4, Erich6b, Erlec1, Erlin1, Ermap, Ermp1, Ern1, Ern2, Ero1b, Erp29, Erp44, Errfi1, Erv3, Esam, Esco1, Esd, Espl1, Espnl, Esr1, Esr2, Esrp2, Esrra, Esrrb, Esyt1, Esyt2,
Esyt3, Etf1, Etfa, Etfb, Etfdh, Etfrf1, Ethe1, Etl4, Etnk1, Etnk2, Etnppl, Ets1, Ets2, Etv1, Etv3, Etv4, Etv5, Etv6, Eva1b, Eva1c, Evc, Evc2, Evi5, Evi5l, Evl,
Evpl, Ewsr1, Exd1, Exd2, Exo1, Exo5, Exoc2, Exoc3, Exoc3l, Exoc3l2, Exoc3l4, Exoc4, Exoc5, Exoc6, Exoc6b, Exoc7, Exoc8, Exog, Exosc10, Exosc2, Exosc3, Exosc4, Exosc5, Exosc7, Exosc8,
Exosc9, Ext1, Ext2, Extl1, Extl2, Extl3, Eya1, Eya2, Eya4, Ezh1, Ezh2, Ezr, F11r, F12, F2, F2r, F8, F830045P16Rik, F930015N05Rik, F930017D23Rik, Fa2h, Faah, Faap100, Faap20, Fabp1,
Fabp12, Fabp5, Fadd, Fads1, Fads2, Fads6, Faf1, Faf2, Fah, Fahd1, Fahd2a, Faim, Faim2, Fam107b, Fam110a, Fam110b, Fam110d, Fam111a, Fam114a1, Fam117a, Fam117b, Fam120a, Fam120b, Fam124a, Fam124b,
Fam131a, Fam131b, Fam131c, Fam133b, Fam135a, Fam13a, Fam13b, Fam13c, Fam149a, Fam149b, Fam161a, Fam161b, Fam162a, Fam163b, Fam167a, Fam168a, Fam168b, Fam169a, Fam169b, Fam171b, Fam174c, Fam180a, Fam181a, Fam181b, Fam184a,
Fam184b, Fam185a, Fam186b, Fam187b, Fam193a, Fam193b, Fam204a, Fam209, Fam20a, Fam20b, Fam20c, Fam216a, Fam217a, Fam217b, Fam219a, Fam220a, Fam221a, Fam221b, Fam222a, Fam222b, Fam227a, Fam227b, Fam229b, Fam234a, Fam234b,
Fam237b, Fam241a, Fam25a, Fam32a, Fam3b, Fam3c, Fam43a, Fam50a, Fam53a, Fam53b, Fam53c, Fam72a, Fam76a, Fam76b, Fam78a, Fam78b, Fam81a, Fam89a, Fam89b, Fam8a1, Fam90a1b, Fam98a, Fam98c, Fan1, Fanca,
Fancc, Fance, Fanci, Fancm, Fank1, Far1, Farp1, Fars2, Farsa, Farsb, Fasl, Fasn, Fastk, Fastkd1, Fastkd5, Fat2, Fat3, Fau, Faxc, Faxdc2, Fbf1, Fbh1, Fbl, Fblim1, Fbln2,
Fbn1, Fbp2, Fbrsl1, Fbxl12, Fbxl13, Fbxl14, Fbxl16, Fbxl17, Fbxl18, Fbxl19, Fbxl2, Fbxl20, Fbxl21, Fbxl22, Fbxl3, Fbxl4, Fbxl5, Fbxl6, Fbxl8, Fbxl9, Fbxo10, Fbxo11, Fbxo15, Fbxo16, Fbxo17,
Fbxo2, Fbxo21, Fbxo22, Fbxo24, Fbxo27, Fbxo28, Fbxo30, Fbxo33, Fbxo34, Fbxo36, Fbxo38, Fbxo4, Fbxo40, Fbxo42, Fbxo43, Fbxo44, Fbxo45, Fbxo46, Fbxo47, Fbxo48, Fbxo5, Fbxo6, Fbxo7, Fbxo9, Fbxw11,
Fbxw2, Fbxw20, Fbxw27, Fbxw4, Fbxw5, Fbxw7, Fbxw8, Fbxw9, Fcamr, Fcf1, Fcgbp, Fcgr1, Fcgr2b, Fcgr4, Fcho1, Fcho2, Fchsd2, Fcnb, Fcrl1, Fcrl6, Fcrla, Fcsk, Fdft1, Fdps, Fdx2,
Fdxacb1, Fdxr, Fech, Fem1a, Fem1al, Fem1b, Fem1c, Fen1, Fer, Fer1l4, Fer1l5, Fer1l6, Fermt1, Fermt2, Fermt3, Ferry3, Fes, Fetub, Fev, Fez2, Fezf1, Ffar1, Ffar2, Fga, Fgd2,
Fgd3, Fgd4, Fgf1, Fgf10, Fgf11, Fgf12, Fgf18, Fgf20, Fgf6, Fgf8, Fgf9, Fgfr1, Fgfr1op2, Fgfr2, Fgfr3, Fgfr4, Fgfrl1, Fggy, Fgr, Fh1, Fhad1, Fhip1b, Fhip2a, Fhip2b, Fhit,
Fhl1, Fhl3, Fhl4, Fhod1, Fhod3, Fibcd1, Ficd, Fig4, Fignl1, Filip1, Fimp1, Fip1l1, Fis1, Fitm2, Fiz1, Fkbp11, Fkbp14, Fkbp15, Fkbp1a, Fkbp1b, Fkbp3, Fkbp4, Fkbp5, Fkbp7, Fkbp8,
Fkbp9, Fkbpl, Fkrp, Flacc1, Flcn, Fli1, Flii, Flnb, Flot1, Flot2, Flrt1, Flt1, Flt3, Flt3l, Flvcr1, Flvcr2, Flywch1, Flywch2, Fmc1, Fmn1, Fmn2, Fmnl1, Fmnl2, Fmnl3, Fmo1,
Fmo13, Fmo2, Fmr1, Fn3k, Fn3krp, Fnbp1, Fnbp4, Fndc11, Fndc3a, Fndc3b, Fndc4, Fndc5, Fndc7, Fnip1, Fnip2, Fnta, Fntb, Focad, Folh1, Fos, Fosb, Fosl2, Foxa3, Foxb1, Foxd1,
Foxd2, Foxf1, Foxf2, Foxi2, Foxj1, Foxj2, Foxj3, Foxk1, Foxk2, Foxl2, Foxm1, Foxn1, Foxn2, Foxn3, Foxn4, Foxo1, Foxo3, Foxo6, Foxp1, Foxp4, Foxred1, Foxred2, Foxs1, Fpgs, Fpgt,
Fra10ac1, Frat1, Frat2, Frem1, Frem2, Frg1, Frg2f1, Frmd3, Frmd4a, Frmd4b, Frmd6, Frmpd1, Frrs1, Frrs1l, Frs2, Frs3, Fry, Fryl, Fsbp, Fscn1, Fscn2, Fsd1l, Fsip1, Fsip2, Fsip2l,
Fst, Fstl1, Fstl3, Fstl5, Ftcd, Ftdc2, Fth1, Ftl1, Fto, Ftsj3, Fubp1, Fubp3, Fuca1, Fuca2, Fundc2, Fuom, Furin, Fus, Fut1, Fut10, Fut2b, Fut4, Fut7, Fut8, Fuz,
Fv1, Fxn, Fxr2, Fxyd2, Fxyd3, Fxyd4, Fxyd5, Fxyd7, Fyb1, Fyco1, Fyn, Fyttd1, Fzd1, Fzd3, Fzd4, Fzd5, Fzd7, Fzd9, Fzr1, G2e3, G3bp1, G3bp2, Gaa, Gab1, Gab2,
Gabarapl2, Gabbr1, Gabbr2, Gabpa, Gabpb1, Gabpb2, Gabra1, Gabrb2, Gabre, Gad1, Gadd45a, Gadd45b, Gadd45g, Gadd45gip1, Gadl1, Gak, Gal, Gal3st3, Gal3st4, Gale, Galk1, Galk2, Galns, Galnt1, Galnt10,
Galnt11, Galnt12, Galnt13, Galnt14, Galnt17, Galnt2, Galnt3, Galnt4, Galnt6, Galnt7, Galnt9, Galr1, Galr3, Gamt, Gan, Ganab, Ganc, Gapdh, Gapt, Gapvd1, Gar1, Garem1, Garem2, Garin2, Garin3,
Garin5a, Garnl3, Garre1, Gars1, Gart, Gas1, Gas2, Gas2l1, Gas2l3, Gas6, Gas7, Gata1, Gata2, Gata3os, Gata3un, Gata4, Gata5, Gatad1, Gatad2a, Gatb, Gatc, Gatd1, Gatd3a, Gba1, Gba2,
Gbe1, Gbf1, Gbgt1, Gbp10, Gbp11, Gbp4, Gbp5, Gbp6, Gbp7, Gbp8, Gbp9, Gca, Gcat, Gcc1, Gcc2, Gcdh, Gcfc2, Gcg, Gcgr, Gch1, Gchfr, Gck, Gckr, Gclc, Gclm,
Gcn1, Gcnt1, Gcnt2, Gcnt7, Gcsh, Gda, Gdap1, Gdap1l1, Gdap2, Gde1, Gdf1, Gdf10, Gdf11, Gdf15, Gdf6, Gdf9, Gdi1, Gdi2, Gdpd2, Gdpd4, Gdpd5, Gdpgp1, Gem, Gemin2, Gemin4,
Gemin5, Gen1, Get1, Get3, Get4, Gfer, Gfi1b, Gfm1, Gfm2, Gfod1, Gfod2, Gfpt1, Gfra1, Gfra2, Gfra3, Gfra4, Gfus, Gfy, Gga1, Gga2, Gga3, Ggact, Ggct, Ggcx, Ggn,
Ggnbp1, Ggnbp2, Ggps1, Ggt1, Ggt5, Ggt7, Ggta1, Gh, Ghdc, Ghrh, Ghrl, Gid4, Gid8, Gigyf2, Gimap5, Gimap6, Gimap8, Gimap9, Gin1, Ginm1, Gins2, Gins3, Gins4, Gipc1, Gipc2,
Gipc3, Git1, Git2, Gja3, Gja4, Gja5, Gjd3, Gkap1, Gkn3, Gla, Glb1l, Glb1l2, Glcci1, Glce, Gle1, Glipr1, Glipr1l2, Glipr2, Glis1, Glis2, Glis3, Glmn, Glo1, Glod4, Glp1r,
Glra1, Glra3, Glrx3, Glrx5, Gls, Glt28d2, Glt8d1, Glt8d2, Gltp, Glul, Glyat, Glyatl3, Glyr1, Gm10160, Gm10188, Gm10300, Gm10382, Gm10384, Gm10392, Gm1043, Gm10549, Gm10643, Gm10644, Gm10684, Gm10699,
Gm10715, Gm10717, Gm10718, Gm10719, Gm10720, Gm10722, Gm10750, Gm10754, Gm10762, Gm10775, Gm10778, Gm10800, Gm10801, Gm10803, Gm10840, Gm10842, Gm10941, Gm10961, Gm11042, Gm11146, Gm11149, Gm11168, Gm11172, Gm11444, Gm11541,
Gm11627, Gm11733, Gm11992, Gm12185, Gm13030, Gm13547, Gm13889, Gm14137, Gm14190, Gm14548, Gm15217, Gm15737, Gm16181, Gm16253, Gm17174, Gm17349, Gm17455, Gm17535, Gm17545, Gm17555, Gm17662, Gm20390, Gm20422, Gm20431, Gm20441,
Gm20449, Gm20458, Gm20503, Gm20517, Gm20518, Gm20521, Gm20662, Gm20695, Gm20696, Gm20715, Gm20730, Gm20830, Gm20834, Gm21411, Gm21719, Gm21738, Gm21886, Gm21974, Gm21981, Gm21985, Gm21992, Gm266, Gm26897, Gm26920, Gm27021,
Gm27029, Gm28036, Gm28041, Gm28042, Gm28043, Gm28047, Gm28051, Gm28230, Gm28374, Gm28778, Gm29394, Gm29427, Gm29609, Gm2a, Gm3086, Gm3604, Gm3625, Gm37240, Gm37988, Gm42420, Gm42669, Gm42674, Gm42878, Gm43302, Gm43552,
Gm43738, Gm44503, Gm4707, Gm49486, Gm49948, Gm5089, Gm5105, Gm5111, Gm5113, Gm5134, Gm5141, Gm5142, Gm5148, Gm525, Gm527, Gm5444, Gm5447, Gm5464, Gm5475, Gm5617, Gm6408, Gm6658, Gm7008, Gm7247, Gm7324,
Gm8113, Gm826, Gm8369, Gm973, Gm9817, Gm9903, Gm9918, Gm9925, Gm9945, Gm9949, Gm9958, Gm9978, Gmcl1, Gmds, Gmeb1, Gmeb2, Gmfb, Gmfg, Gmip, Gmppa, Gmpr, Gmpr2, Gna11, Gna12, Gna13,
Gna15, Gnai3, Gnal, Gnao1, Gnaq, Gnas, Gnat1, Gnat2, Gnat3, Gnaz, Gnb1, Gnb1l, Gnb2, Gnb4, Gne, Gng12, Gng13, Gng14, Gng4, Gng5, Gng7, Gng8, Gngt2, Gnl1, Gnl3,
Gnpat, Gnpda1, Gnpnat1, Gnptab, Gns, Golga1, Golga2, Golga4, Golga5, Golga7, Golga7b, Golgb1, Golim4, Golm1, Golm2, Golph3, Gon7, Gopc, Gorab, Gorasp1, Gorasp2, Gosr2, Got1, Got1l1, Got2,
Gp1bb, Gp5, Gp9, Gpaa1, Gpalpp1, Gpam, Gpank1, Gpat3, Gpat4, Gpatch1, Gpatch11, Gpatch2, Gpatch2l, Gpatch3, Gpatch8, Gpbar1, Gpbp1, Gpc1, Gpcpd1, Gpd1, Gpd1l, Gpd2, Gphn, Gphr, Gpi1,
Gpkow, Gpn1, Gpn2, Gpn3, Gpnmb, Gpr107, Gpr119, Gpr12, Gpr132, Gpr137, Gpr137c, Gpr142, Gpr146, Gpr151, Gpr152, Gpr155, Gpr156, Gpr157, Gpr158, Gpr15lg, Gpr160, Gpr162, Gpr174, Gpr176, Gpr179,
Gpr180, Gpr19, Gpr20, Gpr25, Gpr27, Gpr3, Gpr35, Gpr37, Gpr39, Gpr45, Gpr65, Gprc5a, Gprc5b, Gprc5c, Gprin1, Gprin2, Gprin3, Gps1, Gps2, Gpsm1, Gpsm3, Gpt, Gpx4, Gramd1a, Gramd1b,
Gramd2a, Gramd2b, Gramd4, Grap2, Grb10, Grb14, Grb2, Grb7, Grcc10, Greb1, Grep1, Grhl1, Grhl2, Grhpr, Gria2, Grid1, Grid2, Grid2ip, Grifin, Grik1, Grik2, Grik3, Grik4, Grin1, Grin2b,
Grin2c, Grin2d, Grip1, Grip2, Grk2, Grk3, Grk4, Grk5, Grk6, Grm2, Grm3, Grm4, Grm6, Grm7, Grn, Grpel1, Grpel2, Grsf1, Grtp1, Grwd1, Gsap, Gscdt, Gsdmc, Gsdme, Gse1,
Gsg1l, Gsk3a, Gsk3b, Gskip, Gsn, Gspt1, Gss, Gsta2, Gsta4, Gstm1, Gstm4, Gstm5, Gstm6, Gsto1, Gsto2, Gstp3, Gstt1, Gstt2, Gstt3, Gstz1, Gtf2a1, Gtf2a1l, Gtf2a2, Gtf2b, Gtf2e2,
Gtf2f1, Gtf2h1, Gtf2h2, Gtf2h3, Gtf2h4, Gtf2h5, Gtf2i, Gtf2ird1, Gtf3a, Gtf3c1, Gtf3c2, Gtf3c3, Gtf3c4, Gtf3c5, Gtf3c6, Gtpbp1, Gtpbp10, Gtpbp2, Gtpbp3, Gtpbp4, Gtpbp6, Gtpbp8, Gtse1, Guca2a, Guca2b,
Gucd1, Gucy1a2, Gucy1b2, Gucy2d, Guk1, Gusb, Gxylt1, Gxylt2, Gyg1, Gypc, Gys1, Gys2, Gzf1, Gzma, Gzmk, H13, H1f1, H1f10, H1f3, H1f8, H1f9, H2-Aa, H2-Ab1, H2-D1, H2-DMa,
H2-DMb1, H2-DMb2, H2-Eb1, H2-Eb2, H2-K1, H2-Oa, H2-Ob, H2-Q2, H2-Q4, H2-Q7, H2ac11, H2ac13, H2ac15, H2ac18, H2ac20, H2ac22, H2ac23, H2ac4, H2ac6, H2ac7, H2ac8, H2al1n, H2ax, H2az1, H2az2,
H2bc18, H2bc4, H2bc7, H2bl1, H3-3a, H3c2, H4c1, H60b, H6pd, Habp4, Hacd1, Hacd3, Hace1, Hacl1, Hacl2, Hadh, Hadha, Hagh, Haghl, Hal, Hand2, Hapln1, Hapln2, Harbi1, Hars1,
Hars2, Has2, Haspin, Hat1, Haus1, Haus2, Haus3, Haus4, Haus6, Haus7, Haus8, Hax1, Hbegf, Hbp1, Hbq1b, Hbs1l, Hc, Hcar1, Hcar2, Hcfc1, Hcfc1r1, Hcfc2, Hcls1, Hcn2, Hcn3,
Hcn4, Hcrt, Hcrtr1, Hcrtr2, Hcst, Hdac1, Hdac10, Hdac11, Hdac4, Hdac5, Hdac7, Hdac9, Hddc3, Hdgf, Hdgfl2, Hdhd2, Hdhd3, Hdhd5, Hdlbp, Heatr1, Heatr3, Heatr5a, Heatr5b, Heatr6, Hebp1,
Heca, Hectd2, Hectd3, Hectd4, Hecw2, Heg1, Hells, Helq, Helt, Helz, Helz2, Hemk1, Herc1, Herc3, Herc4, Herpud1, Herpud2, Hes1, Hes2, Hes5, Hes6, Hes7, Hesx1, Hexa, Hexb,
Hexd, Hexim1, Hexim2, Hey2, Heyl, Hfe, Hfm1, Hgfac, Hgh1, Hgs, Hgsnat, Hhatl, Hhex, Hibadh, Hibch, Hic1, Hic2, Hid1, Hif1a, Hif1an, Hif3a, Hikeshi, Hilpda, Hinfp, Hint1,
Hint2, Hint3, Hip1, Hip1r, Hipk1, Hipk2, Hipk3, Hira, Hirip3, Hist1h2ap, Hivep1, Hivep2, Hivep3, Hjurp, Hjv, Hk2, Hkdc1, Hlcs, Hlf, Hlx, Hmbox1, Hmbs, Hmces, Hmcn2, Hmg20a,
Hmg20b, Hmga1, Hmgb1, Hmgb2, Hmgcl, Hmgcll1, Hmgcr, Hmgcs1, Hmgn1, Hmgn2, Hmgn3, Hmgxb3, Hmmr, Hmox2, Hmx2, Hnf1b, Hnf4a, Hnrnpa0, Hnrnpa1, Hnrnpa2b1, Hnrnpa3, Hnrnpc, Hnrnpd, Hnrnpdl, Hnrnpf,
Hnrnph1, Hnrnph3, Hnrnpk, Hnrnpl, Hnrnpll, Hnrnpm, Hnrnpr, Hnrnpu, Hnrnpul1, Hnrnpul2, Hoatz, Homer1, Homer2, Homer3, Homez, Hook1, Hook2, Hook3, Hopx, Hormad2, Hoxa10, Hoxa5, Hoxa6, Hoxa7, Hoxb2,
Hoxb5, Hoxb7, Hoxc13, Hoxc5, Hoxc6, Hoxd1, Hoxd3, Hoxd4, Hp, Hp1bp3, Hpca, Hpcal1, Hpf1, Hpgd, Hpgds, Hprt1, Hps1, Hps4, Hps5, Hps6, Hpse, Hr, Hras, Hrh1, Hrh2,
Hrh3, Hrk, Hrob, Hs1bp3, Hs2st1, Hs3st1, Hs3st2, Hs3st5, Hs6st1, Hs6st3, Hsbp1, Hscb, Hsd11b1, Hsd17b11, Hsd17b12, Hsd17b14, Hsd17b2, Hsd17b4, Hsd17b6, Hsd3b3, Hsd3b6, Hsdl1, Hsdl2, Hsf1, Hsf2,
Hsf2bp, Hsh2d, Hsp90aa1, Hsp90ab1, Hsp90b1, Hspa13, Hspa14, Hspa1a, Hspa1b, Hspa1l, Hspa2, Hspa4, Hspa4l, Hspa5, Hspa8, Hspa9, Hspb6, Hspbap1, Hspbp1, Hspd1, Hspe1, Hsph1, Htatip2, Htr5a, Htr5b,
Htra1, Htra2, Htra3, Htra4, Hunk, Hus1, Hus1b, Huwe1, Hvcn1, Hyal1, Hyal2, Hycc1, Hycc2, Hydin, Hyls1, Hyou1, Hypk, Iah1, Iba57, Ibtk, Ica1, Ica1l, Icam1, Icam2, Icam5,
Ice1, Ice2, Icmt, Icosl, Id1, Id2, Id3, Id4, Idh1, Idh2, Idh3b, Idh3g, Idi1, Idnk, Idua, Ier2, Ier3, Ier3ip1, Ier5, Ier5l, Iffo1, Iffo2, Ifi211, Ifi213, Ifi27,
Ifi30, Ifi47, Ifih1, Ifit1bl1, Ifitm1, Ifitm10, Ifitm2, Ifitm3, Ifna13, Ifna4, Ifnar1, Ifnar2, Ifnb1, Ifngr1, Ifngr2, Ifnl3, Ifnlr1, Ifrd1, Ifrd2, Ift122, Ift140, Ift172, Ift20, Ift25, Ift27,
Ift38, Ift43, Ift46, Ift52, Ift54, Ift56, Ift57, Ift70a1, Ift74, Ift80, Ift81, Ift88, Iftap, Igdcc4, Igf1, Igf1r, Igf2, Igf2bp2, Igf2bp3, Igfbp2, Igfbp4, Igfbp6, Igfbp7, Igfn1, Ighe,
Ighg1, Ighj1, Ighj2, Ighmbp2, Ighv1-56, Ighv1-66, Ighv1-67, Ighv1-74, Ighv1-77, Ighv1-82, Ighv2-2, Ighv2-7, Ighv3-1, Ighv3-5, Ighv4-1, Ighv6-7, Ighv8-12, Igkc, Igkv1-110, Igkv1-117, Igkv1-122, Igkv1-131, Igkv1-132, Igkv1-133, Igkv1-135,
Igkv1-35, Igkv1-88, Igkv1-99, Igkv10-95, Igkv10-96, Igkv12-44, Igkv12-98, Igkv14-126, Igkv14-130, Igkv15-103, Igkv2-109, Igkv2-112, Igkv2-137, Igkv3-1, Igkv3-10, Igkv3-12, Igkv3-2, Igkv3-3, Igkv3-7, Igkv4-54, Igkv4-59, Igkv4-62, Igkv4-63, Igkv4-70, Igkv4-74,
Igkv4-78, Igkv4-79, Igkv4-80, Igkv4-92, Igkv6-13, Igkv6-14, Igkv6-15, Igkv6-17, Igkv6-20, Igkv6-23, Igkv6-25, Igkv6-29, Igkv7-33, Igkv8-24, Igkv9-120, Igkv9-123, Igkv9-124, Igll1, Iglv1, Iglv3, Igsf10, Igsf11, Igsf3, Igsf5, Igsf6,
Igsf8, Igsf9, Iigp1c, Ik, Ikbip, Ikbkb, Ikbke, Ikbkg, Ikzf3, Ikzf4, Ikzf5, Il10ra, Il10rb, Il12a, Il12b, Il12rb1, Il12rb2, Il16, Il17a, Il17c, Il17d, Il17ra, Il17rb, Il17rd, Il18r1,
Il19, Il1r2, Il1rapl1, Il1rn, Il20ra, Il20rb, Il21r, Il23a, Il24, Il2ra, Il2rb, Il2rg, Il3, Il31, Il33, Il34, Il4i1, Il4ra, Il6ra, Il6st, Il7, Il7r, Ildr1, Ilf2, Ilf3,
Ilk, Ilkap, Ilrun, Immp1l, Immp2l, Immt, Imp3, Impa1, Impa2, Impdh1, Impdh2, Impg1, Inafm1, Inafm2, Inava, Incenp, Inf2, Ing1, Ing2, Ing3, Ing4, Ing5, Inhbb, Inhbc, Inhbe,
Inhca, Inip, Inka1, Inka2, Ino80, Ino80c, Ino80d, Ino80e, Inpp1, Inpp4a, Inpp4b, Inpp5a, Inpp5b, Inpp5d, Inpp5e, Inpp5f, Inpp5j, Inpp5k, Inppl1, Ins2, Insc, Insig1, Insig2, Insr, Insrr,
Insyn2b, Ints1, Ints10, Ints11, Ints13, Ints14, Ints2, Ints3, Ints5, Ints7, Ints8, Ints9, Intu, Invs, Ip6k1, Ip6k2, Ip6k3, Ipmk, Ipo11, Ipo13, Ipo4, Ipo5, Ipo7, Ipo8, Ipo9,
Ippk, Iqank1, Iqcb1, Iqcc, Iqce, Iqcf1, Iqcg, Iqch, Iqcj, Iqck, Iqgap1, Iqgap2, Iqgap3, Iqsec1, Iqsec2, Irag1, Irag2, Irak1, Irak1bp1, Irak2, Irak3, Irak4, Ireb2, Irf1, Irf2,
Irf2bp1, Irf2bp2, Irf2bpl, Irf3, Irf4, Irf5, Irf6, Irf7, Irf8, Irf9, Irgc, Irgm2, Irgq, Irs1, Irs2, Irs3, Isca1, Isca2, Iscu, Isg20l2, Isl2, Islr2, Ism2, Isoc2a, Isoc2b,
Ist1, Isy1, Itfg1, Itfg2, Itga1, Itga11, Itga2b, Itga3, Itga4, Itga6, Itga8, Itga9, Itgal, Itgam, Itgav, Itgb1, Itgb1bp1, Itgb2l, Itgb3, Itgb3bp, Itgb4, Itgb5, Itgb6, Itgb7, Itgb8,
Itgbl1, Itih2, Itih3, Itih4, Itih5, Itk, Itln1, Itm2b, Itpk1, Itpka, Itpkb, Itpkc, Itpr1, Itpr2, Itpr3, Itprid2, Itprip, Itpripl1, Itsn1, Itsn2, Ivns1abp, Iws1, Izumo1, Izumo1r, Izumo4,
Jade1, Jade2, Jag1, Jag2, Jagn1, Jak1, Jak2, Jak3, Jakmip1, Jakmip3, Jam2, Jarid2, Jazf1, Jcad, Jchain, Jdp2, Jhy, Jkamp, Jkampl, Jmjd1c, Jmjd4, Jmjd6, Josd1, Josd2, Jph1,
Jph2, Jph3, Jph4, Jpt1, Jrk, Jtb, Jun, Junb, Jund, Jup, Kalrn, Kank1, Kank2, Kansl1, Kansl1l, Kansl2, Kansl3, Kash5, Kat14, Kat2a, Kat6a, Kat6b, Kat7, Katna1, Katnal1,
Katnal2, Katnb1, Katnbl1, Katnip, Kazn, Kbtbd11, Kbtbd12, Kbtbd2, Kbtbd3, Kbtbd4, Kbtbd6, Kbtbd7, Kbtbd8, Kcmf1, Kcna2, Kcna3, Kcna5, Kcna7, Kcnab2, Kcnab3, Kcnb1, Kcnb2, Kcnc1, Kcnc2, Kcnc3,
Kcnc4, Kcnd3, Kcne1, Kcne3, Kcnf1, Kcng1, Kcng3, Kcng4, Kcnh1, Kcnh2, Kcnh3, Kcnh4, Kcnh5, Kcnh6, Kcnh7, Kcnh8, Kcnip2, Kcnip3, Kcnip4, Kcnj1, Kcnj10, Kcnj12, Kcnj15, Kcnj2, Kcnj4,
Kcnj6, Kcnk1, Kcnk10, Kcnk12, Kcnk13, Kcnk2, Kcnk3, Kcnk4, Kcnk5, Kcnk7, Kcnk9, Kcnma1, Kcnmb1, Kcnmb3, Kcnmb4, Kcnn1, Kcnn4, Kcnq1, Kcnq2, Kcnq4, Kcnq5, Kcns1, Kcns2, Kcns3, Kcnt1,
Kcnt2, Kcnu1, Kcnv2, Kcp, Kctd1, Kctd10, Kctd11, Kctd12, Kctd13, Kctd15, Kctd16, Kctd17, Kctd18, Kctd19, Kctd20, Kctd21, Kctd3, Kctd5, Kctd6, Kctd9, Kdelr1, Kdelr2, Kdf1, Kdg4, Kdm1a,
Kdm2b, Kdm3a, Kdm3b, Kdm4a, Kdm4b, Kdm4c, Kdm4d, Kdm5a, Kdm5b, Kdm5c, Kdm6b, Kdm7a, Kdm8, Kdr, Kdsr, Keap1, Kel, Khdc1b, Khdc4, Khdrbs1, Khdrbs2, Khdrbs3, Khk, Khnyn, Kiaa0100,
Kiaa0895, Kiaa1522, Kidins220, Kif13a, Kif13b, Kif14, Kif16b, Kif17, Kif18b, Kif19a, Kif19b, Kif1a, Kif1b, Kif20a, Kif20b, Kif21b, Kif23, Kif24, Kif26a, Kif2a, Kif2c, Kif3a, Kif3b, Kif3c, Kif5a,
Kif5b, Kif5c, Kif6, Kif7, Kif9, Kifap3, Kifbp, Kifc1, Kifc2, Kifc3, Kifc5b, Kin, Kirrel1, Kirrel2, Kirrel3, Kiss1r, Kit, Kitl, Kiz, Klb, Klc1, Klc2, Klc3, Klc4, Klf10,
Klf11, Klf13, Klf14, Klf15, Klf16, Klf2, Klf3, Klf4, Klf7, Klf9, Klhdc1, Klhdc10, Klhdc2, Klhdc3, Klhdc4, Klhdc8a, Klhdc8b, Klhdc9, Klhl1, Klhl11, Klhl12, Klhl14, Klhl15, Klhl17, Klhl18,
Klhl2, Klhl20, Klhl21, Klhl22, Klhl24, Klhl25, Klhl29, Klhl32, Klhl34, Klhl35, Klhl36, Klhl4, Klhl42, Klhl6, Klhl8, Klhl9, Klk11, Klk4, Klk9, Klra1, Klra17, Klra9, Klrb1, Klrb1b, Klrg1,
Klrh1, Klrk1, Kmt2a, Kmt2b, Kmt2d, Kmt2e, Kmt5a, Kmt5b, Kmt5c, Kndc1, Knop1, Kntc1, Kpna1, Kpna2, Kpna3, Kpna4, Kpna6, Kpna7, Kpnb1, Kptn, Krabd3, Kras, Krcc1, Kremen1, Kri1,
Krit1, Krr1, Krt14, Krt15, Krt16, Krt17, Krt18, Krt2, Krt26, Krt5, Krt8, Krt80, Krtap10-29, Krtap12-1, Krtap12-22, Krtap12-23, Krtap15-1, Krtap2-20, Krtap20-24, Krtap22-2, Krtap24-1, Krtap31-1, Krtap5-5, Krtcap2, Krtcap3,
Ksr1, Ksr2, Kti12, Ktn1, Kxd1, Ky, Kyat1, Kynu, L1cam, L3hypdh, L3mbtl2, L3mbtl3, L3mbtl4, Lacc1, Lactb, Lactb2, Lage3, Lalba, Lama3, Lama5, Lamb1, Lamb2, Lamb3, Lamc1, Lamc2,
Lamc3, Lamp1, Lamp5, Lamtor1, Lamtor2, Lamtor3, Lamtor4, Lamtor5, Lancl2, Lao1, Lap3, Laptm4a, Laptm5, Large1, Large2, Larp1, Larp1b, Larp4, Larp4b, Larp6, Larp7, Lars1, Lars2, Lasp1, Lat,
Lat2, Lats1, Lats2, Lax1, Lbh, Lbhd1, Lbr, Lbx1, Lbx2, Lca5, Lca5l, Lcat, Lce1b, Lck, Lclat1, Lcmt1, Lcmt2, Lcn5, Lcn6, Lcn8, Lcn9, Lcor, Lcorl, Lcp1, Lcp2,
Lctl, Ldah, Ldb1, Ldb3, Ldha, Ldlrad1, Ldlrad3, Ldlrad4, Ldlrap1, Lef1, Lefty1, Lefty2, Lekr1, Lemd2, Lemd3, Leng8, Leng9, Lep, Lepr, Leprot, Leprotl1, Letm1, Letm2, Letmd1, Lfng,
Lgals1, Lgals12, Lgals2, Lgals3bp, Lgals8, Lgals9, Lgalsl, Lgalslb, Lgi4, Lgmn, Lgr6, Lhb, Lhfpl2, Lhfpl3, Lhfpl4, Lhfpl6, Lhfpl7, Lhpp, Lhx1, Lhx2, Lhx6, Lias, Liat1, Lif, Lifr,
Lig1, Lig3, Lig4, Lim2, Limch1, Limd1, Limd2, Limk1, Limk2, Lims1, Lims2, Lin52, Lin54, Lin7b, Lin9, Lingo1, Lingo2, Lingo3, Lins1, Lipc, Lipe, Lipn, Lipt1, Litaf, Lix1l,
Llgl1, Llgl2, Llph, Lman1l, Lman2, Lman2l, Lmbr1l, Lmbrd1, Lmbrd2, Lmcd1, Lmf1, Lmf2, Lmln, Lmna, Lmnb1, Lmnb2, Lmo2, Lmo4, Lmod1, Lmod2, Lmtk2, Lmtk3, Lmx1a, Lnpep, Lnpk,
Lnx1, Lnx2, Lonp1, Lonp2, Lonrf1, Lonrf2, Loxhd1, Loxl1, Loxl3, Loxl4, Lpar1, Lpar3, Lpar5, Lpar6, Lpcat3, Lpcat4, Lpgat1, Lpin1, Lpin2, Lpin3, Lpl, Lpo, Lpp, Lratd1, Lratd2,
Lrba, Lrch1, Lrch4, Lrfn1, Lrfn2, Lrfn3, Lrfn4, Lrguk, Lrif1, Lrig1, Lrig2, Lrp1, Lrp10, Lrp11, Lrp1b, Lrp3, Lrp4, Lrp5, Lrp6, Lrp8, Lrpap1, Lrpprc, Lrr1, Lrrc1, Lrrc14,
Lrrc15, Lrrc18, Lrrc20, Lrrc24, Lrrc27, Lrrc28, Lrrc32, Lrrc36, Lrrc3c, Lrrc40, Lrrc41, Lrrc42, Lrrc43, Lrrc45, Lrrc46, Lrrc47, Lrrc4c, Lrrc51, Lrrc52, Lrrc56, Lrrc57, Lrrc58, Lrrc59, Lrrc61, Lrrc66,
Lrrc71, Lrrc73, Lrrc74b, Lrrc75a, Lrrc8b, Lrrc8c, Lrrc8d, Lrrfip1, Lrrfip2, Lrriq1, Lrriq3, Lrrk1, Lrrk2, Lrrn1, Lrrn2, Lrrn3, Lrrn4, Lrsam1, Lrtm1, Lrwd1, Lsm1, Lsm10, Lsm12, Lsm14a, Lsm14b,
Lsm2, Lsm3, Lsm4, Lsm7, Lsmem1, Lsp1, Lsr, Lss, Lst1, Lta, Ltbp1, Ltbp2, Ltbp4, Ltbr, Ltc4s, Ltk, Ltn1, LTO1, Luc7l, Luc7l2, Luc7l3, Lurap1, Luzp1, Luzp2, Lxn,
Ly6c2, Ly6d, Ly6e, Ly6f, Ly6g2, Ly6g5b, Ly6g6c, Ly6g6d, Ly6g6e, Ly6h, Ly6m, Ly75, Ly86, Lyl1, Lypd4, Lypd5, Lypd9, Lypla1, Lypla2, Lyrm1, Lyrm2, Lyrm4, Lyrm7, Lyrm9, Lyset,
Lysmd1, Lysmd3, Lyst, Lyz2, Lyz3, Lyzl1, Lyzl4, Lyzl6, Lzic, Lztr1, Lzts3, M1ap, M6pr, Mab21l3, Mab21l4, Macf1, Maco1, Macrod1, Macrod2, Macroh2a1, Mad1l1, Mad2l1, Mad2l1bp, Mad2l2, Madcam1,
Madd, Maea, Mael, Maf1, Mafa, Mafb, Maff, Mafg, Mafk, Mag, Mageb3, Maged2, Magi1, Magi3, Magt1, Maip1, Mak, Mak16, Mal2, Mall, Malsu1, Malt1, Mamdc4, Maml1, Maml2,
Maml3, Mamstr, Man1a, Man1a2, Man1b1, Man1c1, Man2a1, Man2b2, Man2c1, Manba, Manbal, Manea, Maneal, Manf, Maoa, Map10, Map1a, Map1b, Map1lc3a, Map1lc3b, Map1s, Map2, Map2k1, Map2k2, Map2k3,
Map2k4, Map2k5, Map2k6, Map2k7, Map3k1, Map3k10, Map3k11, Map3k12, Map3k14, Map3k2, Map3k3, Map3k5, Map3k6, Map3k7, Map3k8, Map3k9, Map4, Map4k1, Map4k2, Map4k3, Map4k4, Map4k5, Map6, Map6d1, Map7,
Map7d1, Map7d2, Map9, Mapda, Mapk1, Mapk10, Mapk11, Mapk14, Mapk15, Mapk1ip1, Mapk1ip1l, Mapk3, Mapk4, Mapk6, Mapk7, Mapk8, Mapk8ip1, Mapk8ip2, Mapk8ip3, Mapk9, Mapkap1, Mapkapk2, Mapkapk3, Mapkapk5, Mapkbp1,
Mapre1, Mapre2, Mapre3, Mapt, Marchf1, Marchf10, Marchf3, Marchf5, Marchf6, Marchf7, Marchf8, Marchf9, Marf1, Mark2, Mark3, Mars1, Mars2, Marveld2, Mas1, Maskbp3, Mast1, Mast2, Mast3, Mast4, Mastl,
Mat2a, Mat2b, Matcap1, Matk, Matn1, Matn2, Matr3, Mau2, Mavs, Max, Mb, Mb21d2, Mbd2, Mbd3, Mbd4, Mbd5, Mbd6, Mblac2, Mbnl1, Mbnl2, Mboat1, Mboat7, Mbp, Mbtd1, Mbtps1,
Mc1r, Mcam, Mccc2, Mcee, Mcf2l, Mcfd2, Mchr1, Mcidas, Mcl1, Mcm10, Mcm2, Mcm4, Mcm7, Mcm8, Mcmbp, Mcmdc2, Mcoln1, Mcoln2, Mcoln3, Mcph1, Mcpt8, Mcrip1, Mcrip2, Mcrs1, Mctp1,
Mcts2, Mcur1, Mdc1, Mdfic2, Mdga1, Mdh1, Mdh2, Mdm2, Mdm4, Mdn1, Me2, Me3, Mea1, Meaf6, Meak7, Mecom, Mecr, Med1, Med11, Med12l, Med13, Med13l, Med14, Med16, Med17,
Med18, Med19, Med20, Med21, Med22, Med24, Med26, Med27, Med29, Med31, Med4, Med6, Med7, Med8, Med9, Medag, Mef2a, Mef2b, Mef2c, Mef2d, Mefv, Megf10, Megf11, Megf6, Megf8,
Megf9, Mei4, Meig1, Meikin, Meis1, Meis2, Meis3, Melk, Meltf, Memo1, Men1, Meox1, Meox2, Mep1a, Mepce, Mertk, Mesd, Metap1, Metap1d, Metap2, Methig1, Metrnl, Mettl1, Mettl13, Mettl14,
Mettl16, Mettl17, Mettl18, Mettl2, Mettl21a, Mettl21c, Mettl22, Mettl23, Mettl24, Mettl25, Mettl25b, Mettl26, Mettl27, Mettl3, Mettl4, Mettl6, Mettl8, Mex3a, Mex3b, Mex3c, Mex3d, Mfap1a, Mfap1b, Mfap3, Mfap3l
